HIF1A (hypoxia inducible factor 1 subunit alpha) (part 3 of 6)
Homo sapiens, UniBind robust binding sites

Method: ChIP-seq peaks with a well-placed motif match, within 1000 bases of a transcription start site; from most of the collection's experiments

Genes with a site, most supported first, continued:
SERBP1, GNG12, WLS, DEPDC1, DEPDC1-AS1, LRRC7, AL353771.1, CTH, ZRANB2, ZRANB2-DT, NEGR1, RNU4ATAC8P, RABGGTB, SNORD45C, PIGK, ENSG00000289212, AK5, MIGA1, RNA5SP21, NEXN-AS1, ADGRL4, AL353651.1, TTLL7, PRKACB, ENSG00000271576,
SAMD13, SPATA1, GNG5, ENSG00000289881, SSX2IP, DNAI3, SYDE2, DDAH1, AC092807.3, CCN1, ZNHIT6, COL24A1, ODF2L, CLCA4, SH3GLB1, CLCA4-AS1, LOC105378831, LINC01140, LMO4, ENSG00000286758, KYAT3, RBMXL1, LRRC8B, AL596214.1, LRRC8C,
LRRC8C-DT, ENSG00000271949, ZNF326, ENSG00000228175, ENSG00000225446, LINC02609, ZNF644, TGFBR3, EPHX4, ENSG00000289483, EVI5, RPL5, MTF2, TMED5, CCDC18, DR1, ENSG00000223745, FNBP1L, BCAR3, MIR760, DNTTIP2, ARHGAP29, ARHGAP29-AS1, LOC124905716, ABCD3,
AC118469.2, F3, ENSG00000288736, CNN3, PTBP2, DPYD, AC104453.1, SNX7, ENSG00000280040, PALMD, SLC71A1, ENSG00000288826, DBT, ENSG00000230287, RTCA, ENSG00000224616, AC099670.3, EXTL2, SLC30A7, AC104506.1, DPH5, DPH5-DT, OLFM3, NTNG1, ENSG00000289612,
VAV3, ENSG00000226822, SLC25A24, AL359258.2, ENSG00000280186, PRPF38B, ENSG00000290126, STXBP3, WDR47, TAF13, SARS1, CELSR2, SORT1, ATXN7L2, CYB561D1, AMIGO1, GNAT2, GSTM4, GSTM3, CSF1, AHCYL1, STRIP1, LOC105378895, KCNC4, KCNC4-DT,
LRIF1, AL360270.3, DENND2D, CHI3L2, OVGP1, RNU6-792P, RAP1A, INKA2, INKA2-AS1, LOC101928718, DDX20, ST7L, CAPZA1, MOV10, RHOC, LINC01356, ENSG00000224167, LRIG2, LRIG2-DT, MAGI3, PHTF1, PTPN22, HIPK1, HIPK1-AS1, BCAS2,
TSPAN2, NGF, VANGL1, ATP1A1, ATP1A1-AS1, CD58, IGSF3, TTF2, CD101-AS1, TRIM45, VTCN1, MAN1A2, WARS2, WARS2-AS1, REG4, NOTCH2, LOC124904631, NBPF8, ENSG00000290999, NBPF26, NOTCH2NLR, RNVU1-4, AC244453.2, ENSG00000233586, AC246785.3,
ENSG00000290121, LINC01145, ENSG00000281571, NBPF20, GPHRA, NBPF25P, NUDT17, PEX11B, GNRHR2, LIX1L, HJV, ENSG00000291242, RNVU1-7, NBPF11, RNVU1-22, RNVU1-2, MIR6077, RNVU1-3, ENSG00000274265, ENSG00000289614, ENSG00000286185, NOTCH2NLC, ENSG00000206828, LOC124904411, H3C13,
H2BC19P, H2AC18, ENSG00000290791, H2BC21, H2AC20, H2AC21, SF3B4, PLEKHO1, APH1A, C1orf54, MRPS21, RPRD2, TARS2, FALEC, ENSG00000203804, ENSG00000289457, MCL1, ENSA, LOC112268239, RPS27AP6, SETDB1, CERS2, PRUNE1, MINDY1, PIP5K1A,
PSMD4, ZNF687, ZNF687-AS1, AL391069.1, PSMB4, CGN, TUFT1, AL365436.2, MRPL9, OAZ3, TDRKH, TDRKH-AS1, RORC, C2CD4D, ENSG00000234614, AL450992.2, AL450992.3, S100A11, LCE3D, S100A6, S100A2, S100A14, S100A1, S100A13, NPR1,
SLC27A3, GATAD2B, LOC101928059, CRTC2, SLC39A1, AL358472.4, CREB3L4, AL358472.3, ENSG00000285779, JTB, JTB-DT, RAB13, ENSG00000285641, RPS27, TPM3, MIR190B, HAX1, ATP8B2, IL6R, IL6R-AS1, AL162591.2, CHRNB2, LOC107985206, KCNN3, PYGO2,
ENSG00000271380, SHC1, CKS1B, MIR4258, FLAD1, ZBTB7B, ENSG00000289103, DCST1-AS1, ADAM15, EFNA4, EFNA4-EFNA3, EFNA3, THBS3-AS1, MIR92B, GBA1, SCAMP3, HCN3, FDPS, AL353807.2, DAP3, YY1AP1, ENSG00000203761, GON4L, LOC124904686, KHDC4,
ARHGEF2, ARHGEF2-AS2, LAMTOR2, UBQLN4, MEX3A, SLC25A44, PMF1, PMF1-BGLAP, GLMP, TSACC, CCT3, MIR9-1HG, MEF2D, NAXE, GPATCH4, NES, SH2D2A, KIRREL1, CD1D, ENSG00000227295, IFI16, OR10J6P, ENSG00000290105, TAGLN2, LINC01133,
PEA15, DCAF8, DCAF8-DT, PEX19, COPA, NCSTN, VANGL2, SLAMF7, F11R, PFDN2, NIT1, DEDD, USP21, AL590714.1, B4GALT3, NDUFS2, TOMM40L, ENSG00000289141, AL831711.1, HSPA6, FCRLA, FCRLB, DUSP12, NOS1AP, C1orf226,
UHMK1, UAP1, ENSG00000259788, HSD17B7, RGS4, PBX1, RXRG, LRRC52-AS1, AL356441.1, ALDH9A1, ENSG00000215838, UCK2, TMCO1, MIR3658, ENSG00000234142, POGK, TADA1, MAEL, ILDR2, STYXL2, POU2F1, ENSG00000272205, AL359962.3, CREG1, MPZL1,
MPC2, DCAF6, GPR161, SFT2D2, ENSG00000285622, ATP1B1, BLZF1, NME7, SLC19A2, Z99572.1, GORAB, GORAB-AS1, ENSG00000231424, FMO4, MYOCOS, DNM3, PIGC, AL139142.1, SLC9C2, KLHL20, DARS2, CENPL, RABGAP1L, RABGAP1L-DT, RASAL2,
RASAL2-AS1, RALGPS2, FAM20B, ABL2, ENSG00000227141, CEP350, AL353708.1, QSOX1, KIAA1614-AS1, ENSG00000228918, GLUL, NPL, DHX9, ENSG00000287808, LAMC1, NMNAT2, SMG7, SMG7-AS1, AL137800.1, TSEN15, C1orf21, C1orf21-DT, EDEM3, SWT1, TRMT1L,
ENSG00000235083, RGS2, RO60, UCHL5, GLRX2, ZBTB41, ENSG00000290127, C1orf53, LHX9, NEK7, ZNF281, KIF14, CAMSAP2, INAVA, KIF21B, AL358473.1, IGFN1, AC103925.1, PKP1, PHLDA3, CSRP1, CSRP1-AS1, NAV1, LGR6, KDM5B,
KLHL12, ADIPOR1, ENSG00000231547, TMEM183A, LINC01353, BTG2, BTG2-DT, ATP2B4, ZC3H11A, ZBED6, SOX13, AL592146.2, ENSG00000226330, PPP1R15B, ENSG00000288934, PIK3C2B, MDM4, LRRN2, NFASC, AC096675.1, DSTYK, TMCC2, NUAK2, CDK18, SLC45A3,
NUCKS1, RAB29, AC119673.1, RUMY1, SRGAP2, IKBKE, AC244034.2, EIF2D, DYRK3, DYRK3-AS1, MAPKAPK2, CD55, ENSG00000274059, ENSG00000203709, PLXNA2, ENSG00000228081, G0S2, C1orf74, UTP25, SYT14, HHAT, RNU5A-8P, AL034351.3, KCNH1, ENSG00000234233,
RCOR3, LINC00467, ENSG00000287033, SLC30A1, ENSG00000288738, NTRAS, AL356310.1, NEK2, NEK2-DT, DTL, INTS7, PPP2R5A, LINC02608, PACC1, NENF, LOC105372906, FLVCR1, FLVCR1-DT, VASH2, ANGEL2, PROX1, PROX1-AS1, PTPN14, KCNK2, KCTD3,
ESRRG, LINC00210, BPNT1, RAB3GAP2, MARK1, MTARC2, HLX, HLX-AS1, ENSG00000289142, DUSP10, ENSG00000227925, LINC02257, AL513314.1, TAF1A, TAF1A-AS1, MIA3, AIDA, BROX, DISP1, CAPN2, SEPTIN7P13, ENSG00000291068, AC138393.3, NVL, CNIH3,
CNIH3-AS2, DNAH14, LBR, ENAH, ENSG00000289602, AC099066.1, EPHX1, TMEM63A, PYCR2, ENSG00000255835, ENSG00000213032, H3-3A, ENSG00000272562, LIN9, ENSG00000275406, ITPKB, PSEN2, ENSG00000288674, COQ8A, CTSBP1, ZNF678, WNT9A, C1orf35, OBSCN-AS1, TRIM11,
AL139288.1, H2AC25, H2BC26, H2BC27P, RNA5S12, RNA5SP18, RHOU, RAB4A, RAB4A-AS1, NUP133, ENSG00000223635, URB2, TAF5L, GALNT2, PGBD5, LOC124904544, COG2, AGT, LOC124904546, C1orf198, ENSG00000223393, TTC13, ARV1, MIR1182, FAM89A,
GNPAT, FSAF1, SIPA1L2, NTPCR, MAP3K21, KCNK1, ENSG00000289305, LOC124904553, COA6, COA6-AS1, LINC01132, ENSG00000289377, AL732292.2, ARID4B, GGPS1, B3GALNT2, AL139161.1, NID1, GPR137B, LINC01139, AL359551.1, LOC105373223, CHRM3, GREM2, RGS7,
LOC124904601, AL359764.2, FH, KMO, OPN3, CHML, AL133390.1, EXO1, ENSG00000288723, MAP1LC3C, ENSG00000272865, PLD5, SDCCAG8, CEP170, ENSG00000224727, AKT3, LINC02774, ZBTB18, ENSG00000289055, ADSS2, CATSPERE, DESI2, DRC8, ENSG00000272195, KIF26B,
TFB2M, CNST, SCCPDH, ZNF669, ENSG00000286747, LINC02897, ENSG00000290683, ZNF496, NLRP3, AL390860.1, LOC102724446, TRIM58, ENSG00000226191, ENSG00000289367, OR2M5, SH3BP5L, MIR3124, TUBB8, ZMYND11, DIP2C, WDR37, IDI1, PITRM1, ENSG00000289882, LINC02669,
AKR1C3, TUBAL3, NET1, LOC105376381, ASB13, ENSG00000232807, IL15RA, LINC02649, ENSG00000270811, SFMBT2, ENSG00000278982, KIN, ATP5F1C, TAF3, GATA3, GATA3-AS1, ENSG00000279575, PROSER2, ENSG00000289920, UPF2, SEC61A2, MIR548AK, CAMK1D, ENSG00000289395, MCM10,
CDNF, HSPA14, MSANTD7, SUV39H2, ENSG00000272853, DCLRE1C, MEIG1, ACBD7, RPP38, RPP38-DT, NMT2, PTER, C1QL3, AL353576.1, RSU1, LOC105376435, TRDMT1, STAM, STAM-DT, SLC39A12, NSUN6, AL590378.1, MIR1915, MIR1915HG, MLLT10,
DNAJC1, ENSG00000279631, COMMD3, COMMD3-BMI1, PIP4K2A, C10orf67, C10orf67-AS1, OTUD1, AL512603.2, ENSG00000277563, ENSG00000279029, PRTFDC1, AL512598.1, ENSG00000285859, ENSG00000289350, APBB1IP, PDSS1, SELENOOLP, ENSG00000279212, ABI1, MASTL, YME1L1, RAB18, MKX, ODAD2,
AL390866.1, MPP7, ENSG00000282996, WAC, ENSG00000254635, BAMBI, SVIL-AS1, LOC105376473, SVIL, ZNF438, ZEB1, ZEB1-AS1, LOC124906892, ENSG00000237797, KIF5B, PARD3, ENSG00000226386, MIR3611, CUL2, CCNY, GJD4-AS1, MIR4683, ENSG00000287528, FZD8, HSD17B7P2,
ZNF33B, LOC105378268, ENSG00000259869, BMS1, CSGALNACT2, CSGALNACT2-DT, HNRNPF, ENSG00000230555, ZNF487, ZNF239, ZNF485, CAP1P2, LOC124902534, RASSF4, TMEM72-AS1, AL353801.3, ENSG00000290529, ALOX5, MARCHF8, ZFAND4, PARGP1, TIMM23, LINC00842, ZNF488, ENSG00000251079,
ENSG00000254929, ENSG00000290453, FRMPD2, MAPK8, OGDHL, TIMM23B-AGAP6, TIMM23B, PARG, SGMS1, ENSG00000226200, ASAH2B, PRKG1, CSTF2T, DKK1, PRKG1-AS1, LOC105378305, PCDH15, ZWINT, LOC124902546, ENSG00000232115, IPMK, CISD1, UBE2D1, PHYHIPL, FAM13C,
SLC16A9, CCDC6, ANK3, CDK1, CABCOCO1, ARID5B, RTKN2, AC067751.1, EGR2, JMJD1C, JMJD1C-AS1, REEP3, AC022387.2, ENSG00000228065, ENSG00000277056, LRRTM3, ENSG00000289325, AL133551.1, SIRT1, MYPN, ATOH7, RUFY2, DNA2, SLC25A16, CCAR1,
VPS26A, LOC101928994, FAM241B, MACROH2A2, PPA1, LRRC20, EIF4EBP2, PALD1, ADAMTS14, SGPL1, ENSG00000289738, PCBD1, UNC5B, VSIR, PSAP, ENSG00000289592, CHST3, MICU1, PLA2G12B, NUDT13, ECD, FAM149B1, CFAP70, ANXA7, RNU6-883P,
USP54, AC073389.1, BMS1P4-AGAP5, GLUD1P3, BMS1P4, ENSG00000290737, ZSWIM8, VCL, ADK, AP3M1, SAMD8, COMTD1, ENSG00000236797, ZNF503, ZNF503-AS2, AC010997.3, ENSG00000272692, AC010997.5, ENSG00000277981, DLG5, ENSG00000233871, POLR3A, AC012560.1, ZCCHC24, NUTM2B-AS1,
NUTM2E, LOC642361, AL512662.2, ENSG00000283101, TMEM254, ENSG00000230091, ANXA11, LINC00857, RNU6-129P, GHITM, CCSER2, WAPL, WAPL-DT, AL157893.2, NUTM2A-AS1, LINC00863, MINPP1, ENSG00000286445, ATAD1, CFL1P1, ANKRD22, STAMBPL1, ACTA2-AS1, KIF20B, AL157400.3,
HTR7, RPP30, ANKRD1, HECTD2, TNKS2, TNKS2-DT, FGFBP3, FGFBP3-AS1, MARCHF5, HHEX, MYOF, CEP55, PLCE1, TBC1D12, HELLS, PAWRP1, SORBS1, CC2D2B, ENTPD1-AS1, ZNF518A, AC021037.1, TM9SF3, LOC112268065, ARHGAP19, ARHGAP19-SLIT1,
FRAT1, AL355490.2, ZDHHC16, EXOSC1, UBTD1, MORN4, PI4K2A, MARVELD1, ZFYVE27, MIR4685, HPS1, HPS1-AS1, ENSG00000289758, GOT1, GOT1-DT, SLC25A28, ENSG00000260475, ENTPD7, AL133353.1, DNMBP, CHUK, ENSG00000227492, CWF19L1, BLOC1S2, PAX2,
SLF2, AL138762.1, MRPL43, TWNK, KAZALD1-DT, BTRC, FBXW4, AC010789.2, NPM3, HPS6, PPRC1, GBF1, NFKB2, CUEDC2, C10orf95, C10orf95-AS1, SLC68A1, ACTR1A, SUFU, TRIM8, ENSG00000272933, ENSG00000166272, CNNM2, LOC107984265, NT5C2,
TAF5, PDCD11, ATP5MK, CALHM3, SH3PXD2A, STN1, SLK, ENSG00000289744, LOC102724351, SFR1, CFAP43, GSTO1, ITPRIP, SMNDC1, LOC105378482, SMC3, SHOC2, BBIP1, NRAP, CASP7, NHLRC2, DCLRE1A, CCDC186, MIR2110, FHIP2A,
TRUB1, RNU6-1090P, ENO4, SHTN1, AC023283.1, VAX1, MIR3663, SLC18A2, SLC18A2-AS1, PDZD8, RAB11FIP2, CASC2, CACUL1, ENSG00000213574, NANOS1, LINC03036, SFXN4, GRK5, RPS8P4, MCMBP, ENSG00000289966, PLPP4, FGFR2, ATE1, ENSG00000226864,
NSMCE4A, AC063960.1, TACC2, PLEKHA1, HTRA1, ENSG00000285955, DMBT1, FAM24B, C10orf88B, C10orf88, PSTK, IKZF5, ACADSB, BUB3, ENSG00000288757, OAT, FAM53B, EEF1AKMT2, ENSG00000258539, ABRAXAS2, AL731577.2, ENSG00000289280, CTBP2, AL157888.1, EDRF1,
EDRF1-DT, AL158835.2, FANK1-AS1, DOCK1, PTPRE, MKI67, GLRX3, JAKMIP3, ENSG00000235010, DPYSL4, PWWP2B, ENSG00000226900, CFAP46, ENSG00000224758, RPL5P28, KNDC1, ECHS1, MTG1, BET1L, RIC8A, MIR6743, SIRT3, PSMD13, PGGHG, AC136475.3,
B4GALNT4, SIGIRR, HRAS, LRRC56, PHRF1, IRF7, TMEM80, EPS8L2, TALDO1, GATD1, GATD1-DT, SLC25A22, PANO1, PIDD1, RPLP2, CD151, AP006621.1, POLR2L, TSPAN4, CHID1, BRSK2, DUSP8, KRTAP5-AS1, PRADX, CTSD,
AC068580.1, ENSG00000250644, LSP1, AC051649.1, IGF2, CD81, CD81-AS1, KCNQ1OT1, PHLDA2, NAP1L4, OSBPL5, ZNF195, FAM86GP, LOC101927708, ENSG00000284639, NUP98, PGAP2, RHOG, STIM1, STIM1-AS1, AC090587.2, MIR4687, RRM1, TRIM21, ENSG00000291144,
TRIM6, TRIM6-TRIM34, TRIM5, OR52N1, FHIP1B, CNGA4, SMPD1, TRIM3, ARFIP2, TIMM10B, ENSG00000283977, TAF10, TPP1, AC091564.6, ZNF215, AC087280.2, PPFIBP2, TUB, TRIM66, DENND2B, AKIP1, TMEM9B, ENSG00000254860, TMEM41B, IPO7,
ZNF143, ZNF143-AS1, SWAP70, SBF2-AS1, AC011092.3, SBF2, ADM, ENSG00000254554, RNF141, IRAG1-AS1, EIF4G2, LOC101928053, ZBED5, ZBED5-AS1, USP47, MICAL2, PARVA, TEAD1, BMAL1, ENSG00000290083, BTBD10, AC021269.3, COPB1, CYP2R1, AC009869.1,
C11orf58, ENSG00000290957, RPS13, NUCB2, SAAL1, ENSG00000255254, HPS5, GTF2H1, TSG101, ENSG00000289499, UEVLD, TMEM86A, ENSG00000255270, ENSG00000270607, PRMT3, FANCF, ANO3, ENSG00000254819, BBOX1, CCDC34, BDNF, ARL14EP, ARL14EP-DT, DNAJC24, DCDC1,
RCN1, WT1-AS, WT1, ENSG00000273677, ENSG00000278822, EIF3M, QSER1, TCP11L1, CSTF3, CSTF3-DT, KIAA1549L, C11orf91, ENSG00000284969, CD59, CAPRIN1, LOC101929918, ABTB2, CAT, PDHX, APIP, ENSG00000255443, SLC1A2, LDLRAD3, COMMD9, RAG1,
TRAF6, ENSG00000280331, IFTAP, RAG2, API5, HSD17B12, ALKBH3, ENSG00000246250, C11orf96, ACCS, EXT2, ALX4, TP53I11, PRDM11, LINC02716, SLC35C1, CRY2, PEX16, CREB3L1, DGKZ, F2, AC021573.1, CSTPP1, PACSIN3, MADD,
CELF1, KBTBD4, NDUFS3, FNBP4, PTPRJ, CNOT12, ENSG00000254979, RTN4RL2, AP002893.1, SLC43A1, TIMM10, UBE2L6, MIR130AHG, YPEL4, ZDHHC5, MED19, TMX2, TMX2-CTNND1, SELENOH, ENSG00000254732, ENSG00000254601, ENSG00000254853, LPXN, ZFP91, ENSG00000255073,
ENSG00000289621, GLYATL1-AS1, FAM111B, ENSG00000289635, FAM111A, DTX4, OR4D9, LINC02739, ENSG00000255139, OSBP, RN7SKP192, AP000640.1, STX3, MS4A5, TMEM109, TMEM109-DT, TKFC, DDB1, TMEM138, CYB561A3, TMEM216, CPSF7, SDHAF2, ENSG00000256591, LRRC10B,
MIR4488, SYT7, RPLP0P2, DAGLA, MYRF, FADS1, MIR1908, RAB3IL1, BEST1, FTH1, ENSG00000279491, RPS2P37, LINC02733, INCENP, AP002793.1, AP003064.2, MTA2, SNORA57, CSKMT, ENSG00000255432, C11orf98, UBXN1, BSCL2, TTC9C, POLR2G,
TAF6L, AP001160.2, NXF1, RNU6-118P, STX5, STX5-DT, TEX54, SLC3A2, SNHG1, SNORD25, SNORD27, SNORD26, PLAAT3, ATL3, RTN3, ZFTA, SPINDOC, MARK2, COX8A, ENSG00000256100, FERMT3, DNAJC4, PLCB3, BAD, GPR137,
CATSPERZ, PRDX5, TRMT112, LINC02724, NRXN2, ENSG00000289058, RASGRP2, SF1, ENSG00000269038, MAP4K2, CDC42BPG, EHD1, ATG2A, ENSG00000270775, SAC3D1, VPS51, TM7SF2, AP003068.1, ZNHIT2, AP003068.3, ENSG00000278952, MRPL49, FAU, SYVN1, CAPN1,
CAPN1-AS1, POLA2, ENSG00000285816, AP000944.6, LOC105369344, DPF2, TIGD3, ENSG00000289231, SLC25A45, ENSG00000289259, SCYL1, ENSG00000290026, EHBP1L1, ENSG00000289339, SIPA1, AP5B1, OVOL1, SNX32, CFL1, FIBP, CCDC85B, PACS1, AP006287.2, KLC2, LOC124902694,
RAB1B, ENSG00000254762, YIF1A, AP001107.3, ENSG00000289560, BRMS1, SLC29A2, AP001107.5, NPAS4, MRPL11, PELI3, DPP3, ENSG00000255517, ZDHHC24, ACTN3, CCS, CCDC87, RBM14, RBM14-RBM4, RBM4, RBM4B, TOP6BL, SPTBN2, RCE1, LRFN4,
PC, SYT12, MIR6860, RHOD, GRK2, ANKRD13D, SSH3, AP001885.2, POLD4, AP003419.2, CARNS1, CORO1B, GSTP1, NDUFV1, NDUFV1-DT, NUDT8, FAM86C2P, ENSG00000254610, ENSG00000290995, UNC93B1, ALDH3B1, TCIRG1, ENSG00000289908, KMT5B, LRP5,
PPP6R3, TESMIN, TPCN2, AP000439.3, CCND1, LTO1, ANO1, FADD, ENSG00000284625, FAM86C1P, ENSG00000291186, LAMTOR1, ANAPC15, INPPL1, PDE2A, PDE2A-AS1, STARD10, P2RY2, LOC124902709, P2RY6, PLEKHB1, MRPL48, DNAJB13, ENSG00000254974, POLD3,
RNF169, TPBGL, GDPD5, MAP6, THAP12, GVQW3, AP001189.5, LINC02757, AP003119.3, ACER3, CAPN5, GDPD4, PAK1, AP003680.1, AQP11, RSF1, AAMDC, KCTD14, ALG8, KCTD21-AS1, USP35, KCTD21, GAB2, NARS2, TENM4-AS1,
TENM4, FAM181B, PRCP, DDIAS, ANKRD42, ANKRD42-DT, DLG2, TMEM126B, TMEM126A, FZD4, FZD4-DT, TMEM135, ENSG00000254794, TRIM64DP, ENSG00000290492, CHORDC1, ENSG00000280367, SLC36A4, SMCO4, ENSG00000278953, CEP295, TAF1D, BKGD, ENSG00000284057, MED17,
VSTM5, MRE11, ANKRD49, ENDOD1, FAM76B, CEP57, MTMR2, MAML2, CEP126, CFAP300, BIRC2, ENSG00000288833, MMP10, MMP13, DYNC2H1, LINC02552, CASP4, MSANTD4, AASDHPPT, KBTBD3, CWF19L2, ALKBH8, ELMOD1, SLC35F2, RAB39A,
ACAT1, AP002433.1, NPAT, ATM, C11orf65, DDX10, ENSG00000287245, ENSG00000289465, ZC3H12C, RDX, ARHGAP20, SIK2, PPP2R1B, PIH1D2, NKAPD1, TIMM8B, SDHD, ENSG00000255292, PTS, NCAM1-AS2, RNU7-187P, AP002755.1, REXO2, NXPE2, BUD13,
BUD13-DT, ZPR1, ENSG00000235910, SIK3, AP000936.1, PAFAH1B2, ENSG00000254678, CEP164, AP000892.1, IL10RA, SCN4B, MPZL3, UBE4A, ATP5MG, AP001267.1, ENSG00000285827, KMT2A, IFT46, ARCN1, PHLDB1, AP004609.1, BCL9L, MIR4492, RN7SL688P, SLC37A4,
HYOU1, VPS11, LOC124902769, HMBS, H2AX, C2CD2L, CBL, USP2, USP2-AS1, NECTIN1, ENSG00000254854, ARHGEF12, SC5D, SORL1-AS1, MIR100HG, UBASH3B, JHY, HSPA8, AP000926.2, SCN3B, ZNF202, ENSG00000290080, ENSG00000229386, ENSG00000290695, OR8Q1P,
FYRD1, SPA17, SIAE, ESAM-AS1, MSANTD2, MSANTD2-AS1, ROBO4, CCDC15, CCDC15-DT, SLC37A2, CHEK1, ENSG00000288907, HYLS1, DDX25, PUS3, RPUSD4, SIRAL1, FOXRED1, SRPRA, TIRAP, ST3GAL4, GSEC, ENSG00000254607, LOC105369558, KIRREL3-AS3,
FLI1, KCNJ5-AS1, ARHGAP32, NFRKB, PRDM10, PRDM10-DT, APLP2, ZBTB44-DT, ZBTB44, NTM, IGSF9B, AP000911.1, VPS26B, NCAPD3, ACAD8, THYN1, GLB1L3, ENSG00000289399, LINC02714, SLC6A12, KDM5A, CCDC77, ERC1, AC004803.1, ADIPOR2,
DCP1B, AC005342.1, AC005293.1, FKBP4, ENSG00000256030, FOXM1, RHNO1, TEAD4, AC005865.2, ENSG00000291189, PARP11, CCND2, ENSG00000285901, FERRY3, RAD51AP1, AKAP3, NDUFA9, ENSG00000255639, KCNA1, AC005906.2, AC006063.4, NTF3, CD9, RN7SL391P, SCNN1A,
VAMP1, IFFO1, NOP2, ING4, AC125494.1, ZNF384, ENSG00000289303, PIANP, AC125494.3, PTMS, P3H3, ATN1, C12orf57, RNU7-1, U47924.2, U47924.1, EMG1, PHB2, ENSG00000290146, LPCAT3, C1R, C1RL, C1RL-AS1, CLSTN3, AC018653.3,
PEX5, AC018653.1, RPS20P29, SLC2A3, FOXJ2, NECAP1, ENSG00000279865, FAM86FP, AC092745.5, PHC1, AC006581.2, M6PR, LINC00612, A2M-AS1, LOC105369728, ENSG00000291107, CD69, KLRD1, STYK1, LINC02366, PRR4, ETV6, MANSC1, BORCS5, LOH12CR2,
DUSP16, GPR19, RPL37AP9, EMP1, AC022276.1, ATF7IP, ENSG00000244573, ENSG00000290040, WBP11, C12orf60, ARHGDIB, RERG, EPS8, MGST1, LMO3, PIK3C2G, PLEKHA5, PDE3A, ENSG00000256879, PYROXD1, RECQL, GOLT1B, LDHB, ENSG00000285854, CMAS,
ST8SIA1, C2CD5, ENSG00000250166, ETNK1, ETNK1-DT, SOX5, ENSG00000255921, DNAI7, ETFRF1, KRAS, RASSF8, RASSF8-AS1, ENSG00000255968, ITPR2, TM7SF3, MED21, STK38L, AC009509.2, KLHL42, MANSC4, AC009511.2, FAR2, AC012150.1, AC012150.2, TMTC1,
IPO8, AC012673.1, CAPRIN2, LINC00941, AC010198.1, DDX11, DDX11-AS1, ENSG00000291250, DENND5B, DENND5B-AS1, ENSG00000233381, RESF1, ENSG00000255760, FGD4, DNM1L, YARS2, AC087588.3, ALG10, LINC02963, ALG10B, CPNE8, ENSG00000257718, KIF21A, SLC2A13, CNTN1,
GXYLT1, YAF2, PPHLN1, ZCRB1, PRICKLE1, TMEM117, AC025253.2, PLEKHA8P1, ANO6, SLC38A2, SLC38A2-AS1, SLC38A4, PCED1B-AS1, ENSG00000257906, RPAP3, ENSG00000257433, RAPGEF3, SLC48A1, HDAC7, AC121338.1, VDR, AC121338.2, TMEM106C, ENSG00000279840, SENP1,
PFKM, ASB8, ZNF641, AC090115.1, CCNT1, CACNB3, DDX23, RND1, ARF3, ENSG00000272822, PRKAG1, LMBR1L, TUBA1A, TUBA1C, ENSG00000258101, DNAJC22, SPATS2, KCNH3, AC020612.4, MCRS1, PRPF40B, TMBIM6, NCKAP5L, BCDIN3D-AS1, BCDIN3D,
RACGAP1, ASIC1, SMARCD1, COX14, AC074032.1, ENSG00000257531, MIR1293, RNU6-1093P, LARP4, DIP2B, SLC11A2, SMAGP, SCN8A, TMDD1, ACVR1B, NR4A1, KRT80, ENSG00000257649, ENSG00000257830, ENSG00000257389, SPRYD3, SLC61A1, ESPL1, PFDN5, ENSG00000288663,
MYG1, MYG1-AS1, PCBP2, MAP3K12, ATF7, ATF7-NPFF, ATP5MC2, HOXC13, HOXC13-AS, HOTAIR, HOXC10, HOXC8, ENSG00000273046, MIR615, CBX5, HNRNPA1, ENSG00000289154, ITGA5, MUCL1, OR10AE3P, ITGA7, RDH5, ORMDL2, SARNP, DNAJC14,
TMEM198B, PYM1, RAB5B, ERBB3, PA2G4, MYL6, MYL6B-AS1, SMARCC2, AC073896.4, RNF41, ANKRD52, COQ10A, CS, ENSG00000257303, PAN2, STAT2, TIMELESS, RBMS2, BAZ2A, ATP5F1B, SNORD59A, NACA, HSD17B6, PRIM1, LOC390332,
AC026120.3, NEMP1, LRP1, SHMT2, AC137834.2, COXFA4L2, GLI1, LOC124902947, ARHGAP9, MARS1, MBD6, DCTN2, PIP4K2C, ARHGEF25, B4GALNT1, OS9, AGAP2, CYP27B1, TSFM, CTDSP2, LOC101927608, GIHCG, ATP23, SLC16A7, USP15,
MIR6125, MON2, MIRLET7I, LINC01465, MIRLET7IHG, AC048341.2, PPM1H, RXYLT1, SRGAP1, AC025576.1, KICS2, ENSG00000243024, RASSF3, RASSF3-AS1, TBC1D30, GNS, ENSG00000288591, ENSG00000255866, LINC02454, ENSG00000256083, RPL21P18, LLPH, LLPH-DT, GRIP1, AC073530.1,
CAND1, DYRK2, RAP1B, ENSG00000289173, ENSG00000256678, ENSG00000289595, AC025423.1, CPM, CPSF6, YEATS4, FRS2, CCT2, MIR3913-1, MIR3913-2, BEST3, RAB3IP, RAB3IP-DT, PTPRR, ZFC3H1, THAP2, AC011601.1, TPH2, ATXN7L3B, AC025257.1, CAPS2,
ENSG00000257497, BBS10, OSBPL8, ENSG00000257526, SYT1, PAWR, PPP1R12A, PPP1R12A-AS1, ALX1, TMTC3, CEP290, KITLG, LOC105369885, ATP2B1, ATP2B1-AS1, AC126178.1, LINC02392, LOC124903074, ENSG00000288102, LINC02404, LINC01619, EEA1, LOC105369908, AC138123.1, NUDT4,
ENSG00000257252, MRPL42, SOCS2, SOCS2-AS1, AC073655.3, AC073655.2, CEP83, CEP83-DT, MIR7844, TMCC3, NDUFA12, METAP2, PGAM1P5, SNRPF, SNRPF-DT, AMDHD1, CCDC38, LTA4H, RN7SKP11, AC007513.1, CFAP54, NEDD1, AC007656.2, LINC02453, SLC25A3,
ANKS1B, AC078916.1, BLTP3B, BLTP3B-DT, ACTR6, ENSG00000257489, GOLGA2P5, SCYL2, DEPDC4, UTP20, ARL1, CHPT1, DRAM1, RPL9P24, WASHC3, IGF1, LINC02401, NT5DC3, ENSG00000257327, HCFC2, GLT8D2, NFYB, TXNRD1, CHST11, AC089985.1,
SLC41A2, NOPCHAP1, APPL2, AC078874.1, C12orf75, NUAK1, CKAP4, RIC8B, ENSG00000257545, MTERF2, CRY1, AC078929.1, ENSG00000258072, WSCD2, FICD, LINC01498, SART3, ISCU, SELPLG, USP30, ALKBH2, KCTD10, UBE3B, MVK, MMAB,
FAM222A, GIT2, C12orf76, ENSG00000286220, ENSG00000290863, IFT81, ATP2A2, ENSG00000289311, ANAPC7, VPS29, RAD9B, ENSG00000278993, PPTC7, MYL2, PHETA1, LINC02356, SH2B3, BRAP, ACAD10, ALDH2, MAPKAPK5, MAPKAPK5-AS1, ENSG00000292259, ERP29, TMEM116,
NAA25, TRAFD1, HECTD4, RPL6, PTPN11, OAS3, RASAL1, SLC8B1, PLBD2, RBM19, AC009803.2, AC009387.1, MIR620, MED13L, SPRING1, RNFT2, TESC, ENSG00000258285, KSR2, RFC5, PEBP1, TAOK3, SUDS3, LOC124903031, HSPB8,
PRKAB1, PRKAB1-AS1, BICDL1, RAB35, RAB35-AS1, RPLP0, PXN-AS1, PXN, RNU4-2, RNU4-1, SIRT4, PLA2G1B, DYNLL1, NRAV, COQ5, RNF10, LOC128071547, CABP1, CABP1-DT, MLEC, UNC119B, ACADS, SPPL3, ENSG00000286493, C12orf43,
P2RX7, P2RX4, CAMKK2, RNF34, ORAI1, TMEM120B, RHOF, BCL7A, MLXIP, B3GNT4, CLIP1, HCAR1, HIP1R, VPS37B, PITPNM2, MPHOSPH9, MTRFR, KMT5A, RILPL2, SNRNP35, TMED2, ENSG00000247373, GTF2H3, EIF2B1, ATP6V0A2,
CCDC92, ZNF664, ENSG00000274874, LOC105370047, DHX37, TMEM132B, LINC00939, LINC02826, ENSG00000249345, AC025160.1, ENSG00000280196, AC135388.1, ENSG00000279650, STX2, SFSWAP, MMP17, ULK1, EP400, SNORA49, AC137590.2, EP400P1, AC138466.1, LINC02361, ENSG00000256943, FBRSL1,
AC131212.1, PXMP2, POLE, ENSG00000256632, CHFR, ENSG00000236617, TPTE2-AS1, MPHOSPH8, PSPC1, ZMYM5, AL355001.2, ENSG00000260131, GJB2, IFT88, LOC105370103, IL17D, AL161772.1, EEF1AKMT1, XPO4, LATS2, MIPEPP3, LOC101928764, MICU2, FGF9, ENSG00000289860,
LOC105370109, SACS, LINC00327, SPATA13, PARP4, CPAP, MTMR6, RNF6, AL138966.2, WASF3, AL159978.1, USP12, ENSG00000230641, RPL21, ENSG00000234772, ENSG00000275294, RASL11A, GSX1, LINC00543, FLT3, PAN3, ENSG00000261485, POMP, ENSG00000289569, MTUS2,
SLC7A1, ENSG00000289302, ENSG00000225039, UBE2L5, AL353648.1, ALOX5AP, ENSG00000237879, ENSG00000236094, TEX26-AS2, HSPH1, B3GLCT, FRY, AL138708.1, AL139383.1, RFC3, NBEA, DCLK1, CCDC169, CCDC169-SOHLH2, SPART-AS1, SPART, CCNA1, RFXAP, FOXO1, SLC25A15,
SUGT1P3, WBP4, KBTBD6, KBTBD6-DT, KBTBD7, MTRF1, NAA16, VWA8, VWA8-AS1, DGKH, AKAP11, ENSG00000271216, ENOX1, AL162713.1, AL162713.2, CCDC122, LACC1, ENSG00000226519, ENSG00000289852, TSC22D1, ENSG00000225727, NUFIP1, GPALPP1, GTF2F2, AL138963.4,
ZC3H13, CPB2-AS1, LCP1, LRRC63, RUBCNL, ENSG00000205105, ESD, MED4, ITM2B, RCBTB2, AL157813.1, ENSG00000289900, CAB39L, SETDB2, PHF11, EBPL, TRIM13, MIR3613, DLEU2, ENSG00000275559, AL137060.3, FAM124A, INTS6, RPS4XP16, INTS6-AS1,
DHRS12, ENSG00000231856, CCDC70, ATP7B, ALG11, NEK5, LOC101929657, NEK3, MRPS31P5, CKAP2, CKAP2-DT, ENSG00000250299, ENSG00000273784, DIAPH3, TDRD3, PCDH9, BORA, MZT1, KLF12, SSR1P2, UCHL3, ENSG00000261553, LMO7, CLN5, ENSG00000283208,
FBXL3, MYCBP2-AS1, SLAIN1, MIR3665, RBM26, RBM26-AS1, NDFIP2, NDFIP2-AS1, SPRY2, SLITRK5, MIR4500HG, LINC00410, GPC5, ENSG00000289878, TGDS, ABCC4, DNAJC3, DNAJC3-DT, UGGT2, RAP2A, FARP1, STK24, ENSG00000224418, DOCK9, UBAC2,
UBAC2-AS1, ENSG00000285448, CLYBL, AL355338.1, TMTC4, ENSG00000289594, NALCN-AS1, TPP2, TEX30, BIVM, POGLUT2, BIVM-ERCC5, ERCC5, EFNB2, ARGLU1, ENSG00000272274, AL445649.1, LIG4, ABHD13, IRS2, AL162497.1, COL4A2, COL4A1, MIR8073, ENSG00000289010,
CARS2, PRECSIT, ANKRD10, ARHGEF7, AL353704.1, TUBGCP3, AL139384.2, F10-AS2, PCID2, TFDP1, TMEM255B, CDC16, TTC5, AL356019.1, PARP2, AL355075.4, RPPH1, KLHL33, OSGEP, APEX1, PIP4P1, PNP, ENSG00000259060, ANG, RNASE4,
ENSG00000259171, METTL17, NDRG2, AL161668.4, ZNF219, HNRNPC, CHD8, TOX4, RAB2B, TRAV6, TRAV13-2, TRAV17, TRAV18, TRAJ61, TRAJ8, TRAJ7, TRAC, ENSG00000259003, ENSG00000259054, ABHD4, AC243965.2, OXA1L, OXA1L-DT, MRPL52, LRP10,
RBM23, ENSG00000237054, PRMT5, PRMT5-DT, HAUS4, MIR4707, ENSG00000280129, PSMB5, PSMB11, CDH24, ACIN1, C14orf119, HOMEZ, ENSG00000270433, BCL2L2-PABPN1, PABPN1, SLC22A17, NGDN, ZFHX2, THTPA, AP1G2, DHRS4, DHRS4-AS1, DHRS4L1, CARMIL3,
PCK2, MIR7703, TM9SF1, ENSG00000288820, CHMP4A, ENSG00000254692, MDP1, ENSG00000260669, GMPR2, NEDD8, NEDD8-MDP1, TINF2, ENSG00000289979, DHRS1, NOP9, NFATC4, KHNYN, CBLN3, AL161663.2, STXBP6, NOVA1, NOVA1-DT, AL139023.1, G2E3, SCFD1,
COCH, AP4S1, STRN3, HEATR5A, HEATR5A-DT, DTD2, ENSG00000203546, NUBPL, ENSG00000257155, ARHGAP5, ENSG00000258655, RNU6-7, AL161665.2, ENSG00000289111, EGLN3, EAPP, SNX6, CFL2, BAZ1A-AS1, BAZ1A, ENSG00000151327, PPP2R3C, PRORP, ENSG00000258790, INSM2,
RALGAPA1, BRMS1L, AL162311.3, MBIP, AL132857.1, NKX2-1, ENSG00000253563, ENSG00000257520, PAX9, MIR4503, SLC25A21, SLC25A21-AS1, MIPOL1, FOXA1, TTC6, CLEC14A, SEC23A, SEC23A-AS1, PNN-AS1, KLHL28, TOGARAM1, PRPF39, PRPF39-DT, LINC00871, RPS29,
RN7SL1, LRR1, ENSG00000258568, ENSG00000278009, POLE2, KLHDC1, KLHDC2, NEMF, RN7SL3, ARF6, ENSG00000214900, VCPKMT, SOS2, CDKL1, AL359397.1, NIN, AL133485.3, ENSG00000258711, FRMD6, GNG2, NID2, PTGER2, ENSG00000289424, TXNDC16, GPR137C
